Organism: Nakaseomyces glabratus CBS 138
Source: Gene Ontology annotations
Aspect: cellular component
Evidence codes: IEA electronic annotation

Genes annotated directly (3):
- CAGL0I02464g: located in, IEA
- CAGL0J08888g: located in, IEA
- CAGL0L04136g: located in, IEA

GO term: inner plaque of mitotic spindle pole body
One of three laminate structures that form the mitotic spindle pole body; the inner plaque is in the nucleus.
Identifier: GO:0061497
Parent terms: is a inner plaque of spindle pole body; part of mitotic spindle pole body
